Gene set: Myoepithelioma
Species: Homo sapiens
Database: Enrichr library DisGeNET
Set type: genes associated with a disease
Resource: https://www.disgenet.org

Genes (16):
- IL6 (interleukin 6)
- PBX3 (PBX homeobox 3)
- MMP9 (matrix metallopeptidase 9)
- KLF17 (KLF transcription factor 17)
- FUS (FUS DNA/RNA binding protein)
- SDC1 (syndecan 1)
- HMGA2 (high mobility group AT-hook 2)
- GFAP (glial fibrillary acidic protein)
- POU5F1 (POU class 5 homeobox 1)
- MDM2 (MDM2 proto-oncogene)
- ATF1 (activating transcription factor 1)
- PBX1 (PBX homeobox 1)
- TBX1 (T-box transcription factor 1)
- EWSR1 (EWS RNA binding protein 1)
- SMARCB1 (SWI/SNF related BAF chromatin remodeling complex subunit B1)
- PLAG1 (PLAG1 zinc finger)
